# WIPI2

Organism: Homo sapiens
Source: miEAA, NPInter precursor

microRNAs (4):
hsa-mir-107, hsa-mir-148b, hsa-mir-6838, hsa-mir-148a
